autophagosome maturation
Macaca mulatta, Gene Ontology annotations

Removal of PI3P and Atg8/LC3 after the closure of the phagophore and before the fusion with the endosome/lysosome (e.g. mammals and insects) or vacuole (yeast), and that very likely destabilizes other Atg proteins and thus enables their efficient dissociation and recycling.

Identifier: GO:0097352
Synonyms: autophagic vacuole fusion; autophagic vacuole maturation
Parent terms: is a protein-containing complex disassembly; part of macroautophagy
Child terms with annotated genes: autophagosome membrane docking (5)
Aspect: biological process
Evidence codes: IBA biological aspect of ancestor; IEA electronic annotation

Genes annotated directly (3):
- MAP1LC3B (microtubule associated protein 1 light chain 3 beta): involved in, IEA; IBA
- MAP1LC3A (microtubule associated protein 1 light chain 3 alpha): involved in, IEA; IBA
- RUBCNL (rubicon like autophagy enhancer): involved in, IEA; IBA

Genes annotated directly: involved in, IEA (24):
A0A1D5QK65, A0A5F8A6J7, ATG14, BECN1, CHMP1B, CHMP2A, CHMP2B, CHMP3, CHMP4A, CHMP4B, CHMP4C, CHMP5, CHMP6, CHMP7, PIK3C3, PIK3R4, STX17, TM9SF1, UBQLN1, UVRAG, VAMP8, VCP, VPS16, VPS33A

Genes annotated directly: involved in, IBA (14):
MFSD8, GABARAP, GABARAPL2, F6TSW2, ATP6V0A4, LOC702827, F7C0Z6, ATP6V0A2, ATG12, VPS39, MAP1LC3C, TCIRG1, GABARAPL1, ATP6V0A1

Genes annotated directly: involved in, IBA; IEA (4):
- F7HI62
- LAMP2 (lysosomal associated membrane protein 2)
- SNX14 (sorting nexin 14)
- TECPR1 (tectonin beta-propeller repeat containing 1)

Further genes annotated to more specific terms (2):
- VMP1 (vacuole membrane protein 1)
- ATP2A2 (ATPase sarcoplasmic/endoplasmic reticulum Ca2+ transporting 2)
